microRNA: hsa-miR-125a-3p
Species: Homo sapiens
Database: DIANA-TarBase v9

Targets supported by HITS-CLIP (1129):
AAGAB, AAK1, ABAT, ABCC10, ABCC3, ABCG2, ABHD17B, ABHD4, ABI2, ABL2, ACAA2, ACACA, ACE, ACIN1, ACO2, ACTB, ACTN2, ACTR2, ACTR3, ACTR5, ADAMTS12, ADAMTS19, ADCY6, ADGRB3, ADGRG6,
ADGRL3, ADIPOR2, ADPRS, ADSS2, AFF2, AGFG1, AGO4, AGPAT3, AGTPBP1, AKAP1, AKAP11, AKAP6, AKAP9, AKIP1, AKIRIN2, ALDOA, ALYREF, AMD1, ANGEL2, ANK2, ANK3, ANKFY1, ANKHD1, ANKHD1-EIF4EBP3, ANKIB1,
ANKRD1, ANKRD17, ANXA2, AP1AR, AP1G1, AP2A1, AP5S1, APAF1, APBB2, APC, APEH, APH1A, APOB, APOBEC3C, APPL1, ARFGAP2, ARFGEF1, ARFGEF3, ARFIP1, ARHGAP1, ARHGAP21, ARHGAP23, ARHGAP26, ARHGAP32, ARHGEF12,
ARHGEF40, ARID4B, ARL1, ARL8B, ARL9, ARMCX3, ARMCX5-GPRASP2, ARPC1A, ASH1L, ASXL3, ATAD2B, ATE1, ATF7IP, ATG101, ATL1, ATL3, ATP1A3, ATP2A3, ATP5MK, ATP6V1A, ATP6V1E1, ATRX, ATXN7, AURKA, AUTS2,
AXIN2, BABAM2, BAG2, BAHD1, BAZ2A, BAZ2B, BCDIN3D, BCL11A, BCL11B, BCL2L2, BCLAF3, BEST1, BICD2, BIVM, BLMH, BLTP1, BMP2K, BRCA2, BROX, BRPF3, BRWD3, BTBD1, BTBD3, BTBD8, BUB3,
C1orf198, C1QC, C2CD2L, C8orf88, C9orf40, CAB39, CACYBP, CADM2, CADM3, CALCRL, CALHM2, CALM1, CAND1, CAP1, CAPRIN2, CARHSP1, CARMIL1, CARMIL3, CBLC, CCDC149, CCDC7, CCN2, CCNA2, CCNF, CCNL1,
CCT8, CD47, CDC123, CDC25A, CDC27, CDC42BPB, CDC42SE1, CDC6, CDCA4, CDCA7L, CDH2, CDK14, CDK5R2, CELSR3, CEMIP, CEP20, CEP350, CEP44, CEP97, CERK, CFAP221, CFAP74, CHD9, CHID1, CHKA,
CHL1, CHMP1B, CHPT1, CHST3, CIC, CIRBP, CIT, CKAP5, CKS2, CLASP1, CLIC1, CLINT1, CLK2, CLTC, CMBL, CMTM4, CNEP1R1, CNKSR2, CNOT6L, CNOT7, CNR1, CNTN1, COL1A1, COL4A1, CORO1B,
CPE, CPEB2, CPT2, CREB1, CRIM1, CRYBG1, CSE1L, CSGALNACT1, CSMD1, CSMD2, CSNK2A1, CTDSP1, CTDSP2, CTNNA2, CXCR4, CYP2J2, CYP2R1, DCAF12, DCAF13, DCAF5, DCBLD2, DCPS, DCUN1D1, DCX, DDHD1,
DDHD2, DDX24, DDX31, DEF8, DHRS3, DHX35, DHX57, DHX8, DHX9, DIDO1, DIS3, DISP2, DLD, DLG1, DMXL2, DNER, DNHD1, DNMBP, DOCK10, DOCK5, DOK6, DPP6, DPP8, DRAP1, DST,
DUSP8, DVL2, DYNC2I2, DYRK2, EBF1, ECE1, EDEM2, EEIG1, EEPD1, EFNA1, EFR3A, EGLN2, EHD4, EIF2B2, EIF2B3, EIF2B4, EIF3K, EIF4G2, ELAVL2, ELK3, ELOVL5, EML1, EML4, ENC1, ENOX2,
ENSG00000249209, ENSG00000249773, ENSG00000251184, ENSG00000254553, ENSG00000256500, ENSG00000256861, ENSG00000258465, ENSG00000258466, ENSG00000258529, ENSG00000258653, ENSG00000264813, ENSG00000266076, ENSG00000266997, ENSG00000267261, ENSG00000267699, ENSG00000282034, ENSG00000284292, ENSG00000285130, ENSG00000285505, ENSG00000285526, ENSG00000285645, ENSG00000285901, ENSG00000285942, ENSG00000286268, ENSG00000289685,
ENSG00000290263, ENSG00000290318, ENSG00000291314, EP400, EPB41L1, EPB41L3, EPC2, EPHA3, ERCC6L2, ERI3, ERV3-1, ESPL1, ETAA1, ETFA, ETNK1, EVI5, EXOC2, EXOC4, EXOC6, EXOC6B, EXT1, EXTL3, EZR, F3, FABP3,
FAF1, FAF2, FAM114A2, FAM120A, FAM135A, FAM13B, FAM168B, FAM169A, FAM171A2, FAM221A, FAM222B, FAM8A1, FANCA, FAT1, FAT4, FBLL1, FBXL19, FBXL7, FBXO21, FBXO30, FBXO40, FBXO7, FBXW11, FGD6, FHIP2A,
FITM2, FKBP14, FKBP4, FLOT1, FMN1, FMNL2, FNIP1, FNIP2, FOSL2, FOXC1, FOXO1, FRYL, FTO, FXYD3, FZD1, G3BP2, GALNT13, GANAB, GASK1B, GBA2, GCN1, GDPD5, GGA3, GHITM, GIGYF2,
GINM1, GIT2, GJC1, GLB1L2, GLUL, GMFB, GNAI3, GNAZ, GNB2, GNB4, GNG3, GNL2, GNPTAB, GOLGA4, GOLGB1, GON4L, GORASP1, GPANK1, GPR22, GPR37, GPRASP3, GPX1, GREB1L, GRHL2, GRIA3,
GRID2, GRIN2B, GRK3, GRPEL1, GSAP, GTF3C1, GZF1, H1-0, H1-3, H2BC10, H2BC3, H3C1, H3C6, HACE1, HAPSTR1, HASPIN, HAUS3, HAUS4, HCN3, HDAC9, HDLBP, HEATR5A, HEATR5B, HECTD2, HECTD4,
HERC1, HERC2, HERPUD2, HEXIM1, HGSNAT, HIPK3, HIVEP3, HLTF, HMCN1, HMGXB4, HNRNPAB, HNRNPD, HNRNPF, HNRNPLL, HSD17B2, HSF2, HSPA1A, HTT, HYOU1, IARS1, IDH3B, IDI1, IFIT2, IFT38, IGSF21,
IGSF3, INA, INCENP, INO80D, INPP4B, INPP5F, INTS15, INTS8, IPO5, IPO7, IQGAP1, IRAK2, IREB2, IRF2BPL, IRX4, ITGA6, ITM2B, JAG1, JPH4, JUP, KAT7, KBTBD2, KCMF1, KCNJ9, KCNQ3,
KCTD14, KCTD16, KCTD4, KDM5A, KDM5C, KDSR, KHNYN, KIAA0319, KIAA0319L, KIAA1549L, KICS2, KIDINS220, KIF2A, KIRREL3, KLC1, KLF6, KLF9, KLHL20, KLHL22, KPNA3, KRT8, KTN1, L1CAM, LACTB, LAMC1,
LAMTOR3, LARP6, LATS1, LFNG, LGMN, LHX2, LIG3, LIMA1, LMNB1, LMO2, LNX1, LONP2, LPCAT2, LPP, LRCH3, LRIG1, LRP1, LRP12, LRP2, LRRC7, LRRC73, LRRC8A, LRRC8E, LTAP1, LTN1,
LZTS2, MACF1, MADD, MAGED1, MALSU1, MAML2, MAN1A2, MAN2B2, MAP1B, MAP2, MAP2K1, MAP2K4, MAPK8IP2, MAPRE3, MARCHF7, MARCKSL1, MARK1, MARK3, MASP1, MATN3, MBD2, MBTD1, MBTPS1, MCAT, MCM3,
MCM3AP, MCM6, MCTP1, MDFIC, MDGA2, MDM4, MEAF6, MED10, MED14, MERTK, MET, METAP2, METTL5, METTL9, MGLL, MID1, MID2, MIDEAS, MINK1, MIOS, MLLT10, MMD, MMS19, MOB1A, MOCS1,
MON1B, MPHOSPH8, MPHOSPH9, MPRIP, MRPL13, MRPS17, MRPS5, MSANTD4, MSH6, MSL2, MSMO1, MSX2, MT-CO1, MTCL2, MTHFD1, MTHFD1L, MTMR12, MTMR3, MTNAP1, MYB, MYBL1, MYCBP2, MYL12A, MYLIP, MYLK,
MYO5A, MYO5C, NAA16, NAA30, NAGK, NALCN, NAV1, NAV2, NAXE, NBAS, NBEAL2, NCAM1, NCEH1, NCKAP1, NCOA2, NCOA3, NCOA4, NDFIP1, NDN, NDRG1, NDUFB1, NECTIN1, NELFCD, NFATC3, NIPA1,
NISCH, NLGN1, NMNAT3, NMT1, NNT, NOC4L, NOP58, NOTCH1, NOVA1, NPLOC4, NPTX1, NPTXR, NR2F2, NR2F6, NR4A1, NRDC, NRXN2, NRXN3, NSD3, NSG1, NSMF, NUFIP2, NUMB, NUMBL, NUP160,
NUP214, NUP35, NUP43, NUP54, NUP98, NXPH2, OAZ1, OCRL, OGA, OPHN1, ORMDL3, OS9, OSBPL10, OSBPL3, OSMR, OXR1, PABPC4, PAK2, PAPOLA, PAPOLG, PAQR5, PARD3, PARK7, PARP6, PAXIP1,
PCBP1, PCDHGA5, PCF11, PCID2, PCM1, PDE3A, PDGFA, PDIK1L, PEAK1, PEPD, PER2, PEX14, PGAP6, PGM2L1, PGM3, PGR, PHETA2, PHF13, PHF21A, PHIP, PHKB, PI4KA, PIAS1, PIAS2, PIGU,
PIGW, PIK3AP1, PIP4K2B, PIP4P1, PITRM1, PJA2, PKNOX1, PLAG1, PLCB1, PLP1, PLSCR3, PLXNA2, PLXNA4, PLXNB3, PLXND1, PMPCB, PMS1, PNISR, POGZ, POLR3K, PON2, PPA1, PPAT, PPHLN1, PPP1R10,
PPP1R8, PPP2R3A, PPT1, PRCP, PRDM2, PRDX5, PREX1, PRKAA1, PRKAA2, PRKACA, PRKACB, PRKAR2B, PRKCSH, PRLR, PRMT2IP, PRMT5, PRMT7, PRP4K, PRPF39, PRPF40A, PRR36, PRSS3, PRUNE2, PRXL2A, PSMB3,
PSMD1, PSMF1, PTCD3, PTEN, PTGES3, PTK2, PTPN9, PTPRD, PTPRG, PTPRK, PTPRN, PTPRZ1, PYROXD2, RAB10, RAB31, RAB4B-EGLN2, RAB8A, RAB8B, RABGAP1, RAI1, RALGPS1, RANBP17, RANGAP1, RAP2A, RAPGEF2,
RARS1, RASA1, RASA2, RBBP6, RBFOX1, RBM12B, RBM15, RBM24, RBM27, RCBTB1, RCL1, RDH11, RDH14, RETREG1, REV3L, RFC2, RGL3, RGMA, RGMB, RGS3, RGS4, RHOB, RHOG, RHOT1, RICTOR,
RIF1, RIPK2, RMP64, RNASEH2A, RNF111, RNF114, RNF138, RNF146, RNF2, RNF216, ROCK2, RPL10A, RPL5, RPN2, RPS6KA3, RRP1B, RSRC2, RTF1, RTF2, RTRAF, RUNDC1, RUNX1T1, RUSC2, RYBP, RYR2,
S100A14, SACS, SAMHD1, SANBR, SCAMP2, SCARB2, SCCPDH, SCFD2, SCN1A, SCN5A, SCN8A, SCRIB, SCRN1, SCUBE1, SDC1, SDC3, SDC4, SEC13, SEC16A, SEC61G, SEC63, SEL1L, SELENOT, SEMA4C, SEMA5B,
SENP5, SENP6, SEPTIN2, SERPING1, SET, SETBP1, SETMAR, SEZ6, SF3B1, SF3B3, SFMBT1, SFMBT2, SFT2D2, SGK1, SH2B3, SH3RF1, SHANK3, SHISA5, SHKBP1, SHROOM2, SIKE1, SIN3A, SIPA1, SIX4, SLAIN2,
SLC16A4, SLC17A5, SLC22A17, SLC22A5, SLC24A2, SLC25A22, SLC25A37, SLC30A6, SLC38A4, SLC4A3, SLC67A1, SLC7A5, SLITRK1, SMAD2, SMAD3, SMAD4, SMARCA2, SMARCAL1, SMARCB1, SMIM14, SMNDC1, SMU1, SNAI2, SNRNP200, SNRNP40,
SOAT1, SOBP, SON, SORL1, SPG21, SPOP, SPTLC2, SPTSSB, SREBF2, SRF, SRGAP2, SRM, SRP72, SRRM4, SRRT, SSTR2, ST8SIA2, ST8SIA4, STIL, STIM1, STRAP, STXBP6, SUCLG1, SULF2, SUMF1,
SUPT16H, SUPT20H, SVEP1, SYNE2, SYNRG, TAF10, TAF8, TAOK3, TARDBP, TAX1BP1, TBC1D9B, TBKBP1, TC2N, TCEA2, TCERG1, TCN2, TCP11L1, TDP2, TDRD7, TEAD1, TENT4A, TENT5C, TET2, TEX2, TEX30,
TFEB, TGFBRAP1, THBD, THOC2, THOC5, THSD7A, THSD8, TIAM2, TIFA, TIMP1, TIMP3, TJP1, TKT, TLCD4, TLCD4-RWDD3, TM9SF2, TMED8, TMED9, TMEFF2, TMEM106A, TMEM129, TMEM131L, TMEM151A, TMEM161B, TMEM164,
TMEM178B, TMEM192, TMEM200B, TMEM237, TMEM245, TMEM256-PLSCR3, TMEM33, TMEM41B, TMEM47, TMPRSS13, TMUB2, TNFRSF1B, TNPO3, TNRC6B, TOB2, TOMM34, TOMM70, TOP1, TPBG, TPMT, TPR, TPST1, TRAF3, TRAK2, TRAM1,
TRAM2, TRAP1, TRAPPC1, TRAPPC11, TRAPPC2B, TRIAP1, TRIB2, TRIM32, TRIM33, TRIM37, TRIM41, TRIP12, TRMT5, TRPM7, TRPS1, TRRAP, TSC2, TSC22D1, TSC22D3, TSGA10, TSLIG2, TTC13, TTC39C, TTLL5, TUBG1,
TUBG2, TUBGCP6, TUT4, TUT7, U2SURP, UBA2, UBE2D3, UBE2G2, UBE2J1, UBE2L6, UBE2N, UBE2Q2, UBE3B, UBFD1, UBQLN2, UBR2, UBR5, UFL1, ULK2, UMPS, UNC13C, UNG, UPF1, URB1, URM1,
USP1, USP22, USP24, USP34, USP38, USP42, USP46, USP53, USP6NL, VARS1, VASH2, VASP, VIM, VLDLR, VPS11, VPS33A, VPS35, VPS39, VSIG10, WAC, WDR11, WDR18, WDR3, WDR31, WDR47,
WIPI1, WRN, WWC3, XPO5, XPOT, XYLT1, XYLT2, YY1, ZBED6, ZBED8, ZBTB11, ZBTB20, ZBTB37, ZBTB4, ZBTB41, ZBTB49, ZBTB5, ZBTB8A, ZC2HC1A, ZC3H12A, ZC3H13, ZC3H4, ZCCHC14, ZDHHC14, ZDHHC18,
ZDHHC23, ZFAND6, ZFHX3, ZFP91, ZFYVE1, ZFYVE16, ZMIZ2, ZNF106, ZNF141, ZNF148, ZNF24, ZNF292, ZNF337, ZNF362, ZNF385B, ZNF410, ZNF430, ZNF454, ZNF512, ZNF532, ZNF629, ZNF66, ZNF708, ZNF888, ZNRF3,
ZPR1, ZRANB2, ZSWIM3, ZSWIM6

Targets supported by HITS-CLIP, Luciferase Reporter Assay, TRAP, Western Blot, qCLASH, qPCR (1):
MYC

Targets supported by HITS-CLIP, PAR-CLIP (323):
PTPRF, KLF3, TRIO, EPN1, PTPRU, PRRC1, RPL4, COX5A, AHCYL1, PXN, NKRF, MCFD2, NPTN, DPH1, FYRD1, CTDNEP1, NUP188, REPS1, CCNG1, COTL1, ATP11B, OBSCN, MT-CO3, SPEN, SMARCC1,
SIPA1L1, TTLL4, CCAR2, HSPH1, MARK2, CAMK1, NFAT5, DGAT1, ADAR, MKNK2, FAM168A, GAPVD1, ZC3H12C, CELF1, NFE2L2, ZNF639, UBN2, ARID2, CPSF1, KMT2D, PHLPP1, SPATA2, NUP85, ASPM, ANKRD40,
GSK3A, NFATC2, YLPM1, PURB, CCT6A, DIAPH1, CEPT1, PRRC2A, SRRM2, HIF1A, UBAP2L, IL1B, EIF3L, PCNX3, HUWE1, UBAP2, XPO1, PDLIM5, ZFP36L2, GNB1, GORASP2, DPYSL2, LNPEP, DDR1, ARIH1,
SLC3A2, PKM, FASN, TANC2, VEZF1, QSER1, ZKSCAN1, ELK4, TMEM184B, XRN1, HECTD1, BCAR3, BAZ1B, CDK17, APLP2, NCOR1, MARF1, PIGT, KAT6B, DIP2B, PRPF38A, MYO1B, SH3BP2, SPAG9, ATAD2,
MDN1, NSD1, NR2C2, CBFA2T2, PKN2, KRAS, UBXN7, SRCAP, SP3, CBX4, EP300, CNOT6, NRBP1, SPCS1, ZDHHC3, RPTOR, ASAP2, UBE2I, MYADM, BIRC6, PICALM, TAOK1, BDP1, ENO1, NOTCH2,
BIVM-ERCC5, VKORC1L1, SCAF4, NSD2, WIPF2, ARHGAP17, ZFAND5, FLNB, SEC61A1, ZBTB7A, BLTP2, SQLE, KMT2A, SLC7A1, KDM6B, HSPG2, ALG9, NECTIN2, IGF2R, TMEM107, TLN1, TNFRSF21, SESTD1, VPS13B, SPPL3,
RANBP9, UBE2Z, CUEDC1, COQ10B, KMT2C, RC3H2, SHANK2, DYNC1H1, TET3, PLEC, DHX15, WASF1, FSCN1, CCNB1, LOC112694756, BCL2L1, PSME4, OGT, TMEM63B, SPIN1, ABR, PPP6C, WARS1, PPP2R1A, RPS16,
GLCCI1, ATXN2L, SSR2, CDK6, ZMIZ1, JPT1, PRPF8, PCLO, TASOR2, ARRDC3, ADNP, SOX5, BTF3L4, ZNF512B, RAB30, ELF1, ADCY3, WDR77, UBR3, ACLY, TBC1D20, UBR4, MTPN, RFX7, MGAT4A,
WTAP, EPAS1, NHP2, SFSWAP, CTNNB1, RNF11, DENND4B, TPT1, DCAF8, GIT1, MICAL3, LAPTM4A, SOX9, NCAPD2, FLNA, ZBED4, ATP1B1, SH3BP4, CNIH4, GSTP1, AXL, KARS1, AAMP, PLEKHM2, HACD3,
FLAD1, ITPR3, CFL2, PEG10, PCGF5, NLK, COPA, FN1, BRAP, PHGDH, MAPKAPK5, SKI, UBE2G1, GBF1, ATP5MC3, SEC24C, RNF213, IRAK1, ADGRL1, RPL13A, MYO1D, ARID1A, MED13L, UBQLN1, SP1,
LPCAT1, PXDN, SLC38A2, SIK3, CDV3, SPTAN1, SHMT2, ZSWIM4, DLG5, GTF3C2, ARHGAP12, RAD23B, WDFY3, HK1, PTBP1, ENAH, TRIM28, IARS2, CALM3, SGPL1, ASCC3, RNF40, HCFC1, KAT2A, LRRC57,
EIF3J, ZNF281, CCND2, IQGAP3, CDS2, PYGB, PPIF, RBM25, ZBED3, ALDH9A1, ASAP1, SSRP1, E2F3, COX6B1, SETD5, NR3C1, PLK2, RANBP2, NUP153, ATOSB, SLC39A6, IMMT, PEX19, LCOR, MYD88,
ERC1, NRAS, SKIL, SDCBP, ARFGEF2, SCAP, TRIM24, AGRN, PCNX1, NIBAN2, EIF4EBP1, NR1D2, DOCK7, PURA, SEZ6L2, CHMP4B, FBN2, RREB1, CAV1, SRGAP1, ATP1A1, GRSF1, BOD1L1

Targets supported by HITS-CLIP, PAR-CLIP, qCLASH (2):
KHSRP, SPRED2

Targets supported by Luciferase Reporter Assay, PAR-CLIP, Western Blot (1):
RHOA

Targets supported by PAR-CLIP (974):
LRRC59 MAZ DHPS ABHD8 SSH3 GDAP2 MAP1S B3GNT3 SOCS2 STEAP3 RAPH1 WFS1 DNAJC11 CCN1 PCDH17 ZDHHC6 DNMT1 KRT81 MAP3K11 PRKAG1 PRR12 RBIS TNRC6A SRPRA PFN2
TPD52 KMT2B NFKBIA SMC1A LRRC8B TNPO1 PSMA1 MGA AP2B1 KDM6A PLXNA1 ATP13A1 DDIAS ITCH DENND5A MTDH CDAN1 ERCC2 DNAJB2 TEX261 NF2 MLXIP IL4R CASP2 KDM3A
SLC44A2 HGS RCC2 GTF2H1 ZNF652 ADCY1 PPP4C TRIM14 MYO9B SBNO1 GPATCH3 ARF6 MTA1 ATP5F1D SLC38A1 KLC2 PHF12 CENPO NSG2 SLC29A2 EFNB2 CASC3 TPP1 CD44 OTUD5
TAF5L B3GAT3 ECI2 ADGRE5 SLC19A2 ATP5MJ PDE4A LSR WASL ENSG00000285404 CYB561D2 AFF4 SMARCD2 PXT1 FBRS BCORL1 DGCR2 NBR1 TCIRG1 EIF3H ENTREP3 CD81 HELZ CFL1 EMC7
SLC39A9 EXOC1 QRICH1 LRFN4 MDM2 TNPO2 TEAD4 ZNF473 KRT80 TNFSF12 SLC27A4 SPINT1 MLEC ZFAND3 WDR6 NDOR1 PUS1 KIF1C ZNF43 KLHDC3 SLC35F6 TCF20 AP1G2 ARHGEF11 SERINC3
HMG20A SIRPA SESN2 PAK6 TIMP2 RCOR1 KCTD5 PLD2 HERPUD1 STIP1 ANO1 ZNF335 ZNF217 PLD3 ZWINT NONO KIF1B SPHK1 PRRC2C PPP1R2 AMOTL1 LSM4 CAPN15 AGO2 SYS1
COL6A1 UBA6 FBXL18 ZNF609 ATF6B SNX3 NCBP1 NQO1 AGR2 MTRR SLC39A1 ZHX2 MEF2D CASP3 SCYL1 IRS1 KIAA0040 ZNF142 CPNE1 CDH3 PDE4D FOXJ2 UBASH3B MECP2 VEGFA
TBC1D4 ELAVL1 HSP90AB1 TRA2B SMURF1 DDX54 MAPK8IP3 STARD7 PRDM1 KDM4A DAG1 PABPC1 LMNA USP19 MAPRE1 MATCAP1 BCL9 IST1 HID1 CDK16 ATP9B AJUBA PDHA1 SYMPK HIPK1
AREL1 PHC3 PLCXD2 ARIH2 CCDC86 GLE1 LCP1 RETREG2 CCDC6 UTP3 ZNF800 C2CD5 PTBP2 TMEM94 SLC16A1 SF1 RPS23 MAT2A CACHD1 POGK PODXL2 PITPNM1 POLI CALCOCO2 SNX18
CAPN7 RAB6A POFUT1 RBX1 AP2M1 TLK1 ADAM19 EPRS1 NDUFV2 USP5 NR2C2AP MYH14 CCNI AHNAK SNX19 TCEA1 ARL6IP5 SAR1A FASTKD4 HOXA10 SOX4 IL21R RAP1GAP2 CBLL1 ARID5B
UBA1 GNAS TRIM39-RPP21 CCT4 ZNF429 SHROOM3 C9orf78 SELENOK ZDHHC9 SCAMP3 HEBP2 ITGB4 RHBDF2 TMEM79 BCL7A HMGB3 BCL7B SIAH2 PAFAH1B2 HOXB9 DNAJA1 CAMK1D PROK2 SLC22A23 STT3B
LAD1 FUBP3 MAVS HS2ST1 ZDHHC7 ZER1 NOL4L PDE7A FERMT1 EIF6 DCTN1 C20orf173 SLC6A8 EPHA2 KDELR2 STK35 TOM1L1 RIPK4 IPO9 ATF7IP2 SLC35B2 MSL1 PAQR4 LARP1 SRGN
PKIA NACC1 GNAI2 ANPEP GRAMD1B BSG TUFT1 H2AC8 CYP1B1 SF3A1 UBE2W TNFRSF12A ERGIC1 STAG2 PTK7 LGALS3BP VMA21 CAPN1 DENND11 DOCK9 KIF3B RNF31 COL18A1 DUS3L PPP1R37
ZMYM5 ECH1 PIEZO1 PWP2 SMYD5 STK11IP JAZF1 LIMD1 RMND5A PLEKHF2 FLVCR1 SAMD4A ELOVL1 PLXNB1 CUL7 KLHL18 ZNF3 SARS1 LHX9 RO60 PCDH10 RSBN1 ZNF644 SLAMF7 FBXO5
MYO19 ARF1 HCFC2 FKBP11 ROS1 TAF6 MPV17 DDX56 RPL30 SLCO4A1 ACTN4 FARSA NDST1 PYCR3 DUSP5 UQCC4 PREPL UBE2A CCNQ CACUL1 RAF1 PYCR2 EIF5A2 PDLIM7 FOXK2
MED25 SLC6A6 MBD4 ARRB2 MRPL14 ZNF776 LATS2 CTSC KIF18B EIF5AL1 SUV39H1 MYBBP1A RNF123 PTDSS1 XPO7 DDX21 VPS26A RECQL4 RBM14 HEATR1 SMARCA4 DSG2 OGG1 GRPEL2 WNK1
CDC73 FAM193A IRF7 PDPK1 PFKP MICB FAM89B QKI GLG1 TPGS2 ATXN1 EIF5A RBM23 ITGA3 HNRNPR EPN3 POM121 ANKRD13D PATJ TTI1 PI4KB BAG6 HPF1 TGOLN2 CALM2
NDUFA8 NET1 DHDDS SELENOF CDK8 BCL2L12 CDKN1A GALNT2 YWHAQ HDGF ANKRD11 SNRK POLR2B RGL2 H2BC7 ZFC3H1 RFTN1 NDUFA6 P3H4 ERP29 CECR2 DYRK1A KMT2E C1QBP TM4SF1
CTDSPL2 UBE4A AP1S1 PHKA1 RHOF SUGT1 PAX6 GRAMD1A SLC6A9 GPRC5A IRF9 SUSD6 KPNA6 MEN1 BHLHE40 PPP1CB HSPB1 CDC42EP4 SLC2A1 BCR NCAPH2 YME1L1 SYDE2 THAP4 RAB23
MED15 RHBDF1 SURF6 FAM20B LAMA5 RAB22A DERL1 AKIRIN1 CPT1A TMED4 KLF5 ZFYVE26 FBXO41 MAP1LC3B USP39 DMWD EIF1 LIMK1 ATG9A IER2 KPNA1 OR6C75 SART1 SLC9A6 ALDH1A3
POU2F1 PFKM PDCD11 MEX3C PLEKHM1 YIF1A CHMP7 SMG7 TXNDC11 SLC25A6 METTL3 ZNF768 GPATCH8 EXPH5 DTL PALLD DUSP2 GPR87 TNC TACC2 UBE2H GALNT7 HSPA5 VANGL1 KLF11
HMGCR CLPTM1L MOSMO ARMH4 MAL2 KPNA2 PHF14 MGST3 CPSF7 ESRP2 ASPH ATXN2 PPM1B SNX13 IER3 PLK1 TIAM1 MAST2 H4C3 DUSP16 MAP3K13 POMT1 ZNF207 NOL6 CDK12
EPHX1 TSR1 JMJD8 MANEAL TXLNG H2AC17 HNRNPU BCLAF1 ENTPD6 ADD3 NHSL3 REPIN1 CMTM7 ETV6 ELP4 PISD LDLR USP36 RIC8A ZBTB38 SEC22C RPS24 TRIM8 EIF1AD CHP1
SCAF1 LCN2 DENND6A SCD CANT1 RAB11A METTL13 MYBL2 TRIM42 INTS6L H2AZ1 NEDD4L SLC35D1 DHCR24 SH3PXD2A CREBRF ITGA2 PDK2 CPZ GTPBP2 CCDC117 NUDCD1 ABCF2 INO80 MSN
MAU2 PITX1 MDC1 MYL12B PAN3 INSR PPP4R3A STMP1 TPX2 WSB1 MLF2 SBF2 PTPA SERPINH1 RPUSD3 LEMD3 VGLL4 SLC6A11 ZNFX1 NCOA6 ENSG00000282988 SMPD4 TP53 ETF1 SEMA4B
NUCLEOLIN KANSL1 NCSTN THBS1 PDIA3 CLDN12 NCOA5 WDR45B UCP2 WDCP ATP11A ATP5F1B NDFIP2 ATXN7L3 PKD1 MKI67 EEF1G ZMAT5 CDK4 PMEPA1 UBAP1 MAP3K21 FXR1 KIFC3 BUD13
FOXP4 SZRD1 KLHL15 NDC1 PPTC7 NCOA1 DYNLL2 ELF4 RXRB CSK RPLP1 ARHGAP29 OAS3 PLEKHA7 CAD TRIM56 WIPI2 COL6A2 TMEM214 CNOT4 SHFL MRPS18B MKRN1 NOL11 CRTAP
IL15RA TRAPPC6B EPOR EIF4B BAHCC1 TAF1D P4HB ABHD5 FOXP1 DIS3L2 EGFR ENSG00000241489 NAA50 NPC2 TSPAN17 NRP1 ARFGAP1 HS6ST1 SERINC2 SLC9A1 ARID3B TMEM11 SEC62 SLC39A7 ID3
USP3 YTHDF3 PEAR1 MAPK1 MYO18A PEX11B CUX1 DAZAP1 SLC35H1 CLPTM1 MUC5B CYSTM1 HOXC8 IQSEC1 ZDHHC8 RTL8C CPNE3 WDR1 CYB561D1 BCS1L CAT RCC1 MTMR4 ATP6AP1 NCAPD3
SEMA7A CDC37 ARHGDIA ANKRD13C TOPBP1 SLC23A2 TBX19 SPCS3 TAB2 SLC43A3 DR1 ENTPD7 RAD21 PCNP RRM2 TCF4 RERE CDCP1 SLC25A3 SOS1 DPAGT1 SP2 RAPGEF1 CS CCDC91
NUP62 RTTN M6PR MEX3A ZNF346 KCTD2 EPB41L4A TRIB1 JMJD1C MANBAL BTG2 NRIP1 SYT7 SMG1 DUSP3 PEF1 CRTC2 HSPA4 PARP1 TRIR CTBP1 OGDH TM9SF4 ITPK1 SSH2
ZFP36 STK38 METRNL LMBR1L RPL35A MFAP1 ZCCHC17 DNPEP GIGYF1 LRP5 RPN1 USP40 TFRC USO1 THAP12 CREBBP COPB1 MPZL2 ITGB5 CANX ADRM1 VCL ADORA2B TYMS PTBP3
CNOT8 TMEM60 RPS6KC1 MED1 SEPTIN9 IGF1R PIH1D1 BCOR CHIC1 TCF25 HM13 MDH2 PPWD1 THAP1 IFI44L TAPBP SLC25A51 KIF22 MBOAT7 SASS6 FHIP2B SETD1B NOL8 ZFP36L1 ATG2A
SUPT6H PCGF3 MRPS35 SMG8 ATP2A2 PRR7 INF2 ATXN1L GMEB1 ZNF724 CAPRIN1 EIF4G1 EEF2 HSPA9 TUBGCP4 ANXA11 TMEM132A ELP5 GSK3B HDAC11 MAPK3 SLC36A3 TSC1 ATP6V0B YWHAZ
PRKDC SH3BGRL3 KDM2B RPS4X RAVER1 RTN4RL2 ZNF264 CABIN1 WDR33 CSNK1E PRDM4 CBFB MAP3K5 OSGEPL1 OXA1L PATL1 SNRPA FKBP9 EIF3E NARS1 BMI1 RPA1 PKP1 TRIM25 KPNB1
LIN54 ZRANB1 ATF4 SEH1L ABHD2 HSP90AA1 RASSF3 TCF3 MGAT4B CNP TADA1 H2BC13 RAB14 LIN52 TXNRD1 PNPLA2 IFI27 NDUFV3 GTPBP10 GCLM RNF187 RACK1 WASF2 TSPYL1 SLC39A3
DCAKD NIT2 RAB11FIP5 AP3S2 NOP56 CBL DMTN TF TGFB2 AARS1 EIF4EBP2 SENP1 RC3H1 CIPC PLOD2 MMP14 PSEN1 NFIC H2AX GNG12 ZNF566 PLBD2 NCOR2 MRFAP1 LPIN3
INTS5 SNAP29 TGM2 PRRC2B SETD2 ILF3 TES UCKL1 ZNHIT1 TFDP1 UHMK1 BRD4 SYAP1 SLC41A3 MT-CO2 SENP3 CXCL16 DYNLT1 SNX8 BCL9L SYT17 TRIM58 VPS37C RAB11FIP2 SPTBN1
HELZ2 PMPCA JPT2 CERS2 TMEM64 CNOT1 IRF2BP2 PRSS8 RUNX1 POFUT3 DCAF7 CIZ1 TMBIM6 PDXK MON1A ALG3 RBBP5 TBL1X ZNF678 TOX4 SERP1 STYX B3GALNT1 SYNGR2

Targets supported by PAR-CLIP, qCLASH (1):
HIPK2

Targets supported by qCLASH (4):
- FSTL1 (follistatin like 1)
- GPI (glucose-6-phosphate isomerase)
- PPIAL4G (peptidylprolyl isomerase A like 4G)
- QARS1 (glutaminyl-tRNA synthetase 1)
